Organism: Homo sapiens
Source: Enrichr library Rare Diseases AutoRIF Gene Lists
Set type: genes associated with a disease
Resource: https://amp.pharm.mssm.edu/geneshot/

Genes (27):
ATM, BCR, BRCA1, BRCA2, CDKN2A, CLCN1, CNTNAP2, EGR2, FLCN, HINT1, HOXB13, LGI1, LIPE, LMNA, MPZ, MTM1, NBN, OLAH, PAM, PMP22, PTHLH, RAD50, SCD, SRL, VHL,
ZMIZ1, ZNF365

Gene set: Continuous muscle fiber activity hereditary
